JHH-5
Homo sapiens, Harmonizome dataset Klijn et al., Nat. Biotechnol., 2015 Cell Line Gene Expression Profiles

cell line derived from liver (Cancer Cell Line Encyclopedia)

Set type: cell line
Association: gene-cell line associations by differential expression of gene across cell lines
Measurement: gene expression by RNA-seq

High expression (702):
POM121, CEBPA, GLYCTK, GPD1, ASL, ZBED3, HNF1A, PRPF19, AGMAT, ENTPD5, UQCC3, SMIM20, ZNF281, DNAJC22, MAP3K11, TIPE1, NLN, ZNF837, ZNF444, HPX, SLC26A1, ABCD3, MBNL3, ABCC6, AKAP1,
GALK1, PRKAR1B, ACMSD, ABCC2, GLTPD2, SULT1A2, CLP1, DHX34, NPC1L1, SERPINF2, APOM, RAB5IF, RCC1L, CAGE1, C5, TCAF1, MMD, TGIF2-RAB5IF, ASPM, MPST, LOC100294033, LRP3, EIF3B, VPS54, CAMSAP3,
GPAM, SLC23A1, NOL4L, STIP1, SLC35C1, KIF28P, ETFB, ZNF787, CPSF7, GSR, SPHK2, C11ORF48, FADS2, ZNF417, AIMP2, TMEM223, CIDEC, PALS2, EHHADH, TAF6L, ABCB6, DRC1, ZNF587B, EFNA2, NINJ1,
TMEM177, C2, VWCE, TOMM40, APOC1, FTL, VTN, TRIM28, RPS6KA3, GRWD1, SERPINF1, GANAB, HS2ST1, DDX56, PTGDR2, KCNJ14, DNAAF5, PCYT2, RNF216P1, SLC35D2, EML4, STXBP4, KIF13B, JMJD6, C2orf72,
MLXIPL, ZSCAN5B, SDHAF2, RBM14, SARS2, TYRO3, PRG4, AHR, IDH1, ARID3A, PECR, DDB1, ATP9B, ARHGAP35, ZNF473, GAMT, AFMID, TAF4, ALG14, GLUD2, ZNF180, AMT, ALDH16A1, SELENOP, TMEM150A,
H19, SLC25A18, ERVK3-1, RPS26, FLVCR1-DT, SLC43A1, SFXN5, FAM86C1P, LRRC37A6P, DGAT2, TOMM40L, EHHADH-AS1, CCDC152, BCAT2, GNPAT, INAVA, HPD, KLB, HYAL1, PTGR1, ZSCAN5A, GINS1, TERT, SLC60A2, RBM14-RBM4,
DPH2, AQP11, ZNF576, SSRP1, SEMA4G, SHISAL2B, SHROOM1, ZNF544, SLC39A5, ID1, SOAT2, SLC51A, COA4, PRR5, TMED6, BLTP3B, MRPL38, LOC399491, PDE3B, IPO7, IGF2BP1, FRK, PCNX3, ACOX2, TRIM35,
NINL, PTBP2, BRMS1, MRPL12, NR1I3, CCDC86, AKR1C3, SLC35D1, KPTN, TRNP1, ZNF551, ZFAND2A, COA7, TMT1B, DHCR24, SLC29A3, LONRF3, SLC38A10, FGFR3, ZFTA, POLR1A, YIF1A, POU2F1, PON2, UBXN8,
PKIB, ZNF587, HIC2, HSPBP1, TMEM86B, CDHR5, SLC67A1, FGFR4, KHK, ZSCAN22, CDC42EP1, CCT6A, SLC2A8, CCDC137, DHX37, SF3B2, KEAP1, PROZ, NR1H3, FEN1, FASN, RRP8, LINC01134, ZBTB3, NSUN5,
WDR77, VIL1, HSPE1, DDC, ITPKA, ACOX1, CCDC97, MPDU1, MCCC2, CCNB1, FMO5, DNAH17, TRIM16L, SDHAF1, TLE1, ERF, ZNF274, CRCP, NLE1, NADK2, MEGF9, SHKBP1, ZNF124, ZNF408, GEMIN7,
U2AF2, ADH5, TRPV1, XYLB, CPS1, FADS1, EGLN2, EIF6, PRMT1, ATP2B1, FHIP1B, ALDH3A2, GRTP1, PGPEP1, THOC6, SART1, GNG5, IQGAP2, TLE5, MARK2, PLAGL2, UGDH, ZNF780A, TMX2, ACP2,
ENTR1, RASL10B, NUP62, TST, ROBO1, RDH5, FANCF, C3, CP, MPC2, SMYD2, TMED5, GEMIN8P4, ALG8, ZNF586, SASS6, POR, RPAP1, ZNF235, ZNF618, SAE1, HGD, SLC29A2, SGK2, TMEM184A,
MRPL50, PDZK1, ZNF530, FN3K, PC, VPS51, ENAH, PKLR, ZFR, TMEM138, TMEM120A, GYG2, LOC440600, ZNF234, STRN4, MRPS12, DENND1A, RBMXL1, CD302, MAIP1, AURKA, MTHFS, SPATA25, NEB, ZNF221,
PSMA5, IMP3, ZNF526, DPP3, PHETA1, RAB4B-EGLN2, PDCD2L, TFB2M, MSL3B, OIP5, PMF1, KBTBD7, SLC29A4, PLIN5, HSPE1-MOB4, CACNA1H, RNF121, KCTD15, CDC23, FECH, SMYD5, UBA2, PPP5D1P, TTLL4, LRRC40,
PIH1D1, GCLM, QNG1, ZNF749, SUPT5H, ZNF480, DHCR7, BAZ1B, LRP1, FAAP24, POP5, FKBP11, PMF1-BGLAP, GPS1, TTC38, ELP3, ST20-MTHFS, ZDHHC24, PNKD, GPATCH4, ABITRAM, DIDO1, USP22, MRM2, SCARB1,
SCCPDH, COL27A1, EIF4A1, AK4, BFSP1, ZNF784, IRF2BP1, DNTTIP2, DMAC2, TSKU, ADCY10, TPSG1, PDZD8, POLR1G, OVGP1, HASPIN, CCT3, LOC100506860, KAT5, ESRRA, AKT1S1, DIP2B, SMIM15, OSGIN1, SMUG1,
CAT, CTU1, SIRAL2, GEMIN4, INCENP, MYRF, PARPBP, PEPD, BCAN, TPTE2P5, AHCY, MRPS5, ZNF143, PCDHB10, SENP3-EIF4A1, CPPED1, GTF2I, ADSL, COG2, SNORA57, STAG3L4, APOE, SLC25A45, RABL6, TMEM11,
NDUFS2, FIZ1, HHEX, WDR81, DDX27, RBM4, CLPTM1, PPP6R3, PGD, LINC00526, SF1, ZNRD2, SLC25A10, TICRR, COA6, WDR74, SULT1A1, FASTKD4, PSMC4, CYP2S1, CCDC9, NAA16, DOLPP1, IL32, DAGLA,
TAF10, RPP38-DT, HSPD1, BEND3, ALYREF, IPO9, NUP42, MFSD11, HNRNPU, SIRT7, RPSAP9, LOC100131691, IER5L, MUC3A, ORC2, ODC1, ADGRG6, KMT5B, QPRT, BAG2, RAP1GAP, FLVCR1, UGGT1, ANAPC15, FSAF1,
LMTK1, FTCD, PIGS, HMGCS1, ZNF283, SLC25A13, GCHFR, DHX9, CHD1L, KIAA1958, GPR35, SYMPK, CFL1, LYSMD4, SACK1D, PLXNB1, ZNF573, CLPB, HEATR1, AP5B1, CLDN1, CGREF1, PLEKHH2, CDCA5, PCDHB13,
ZBTB2, TMEM266, ZNF329, HSPA1B, ZSCAN2, CAPRIN1, GPER1, APTR, MIR636, POLR2G, DBI, IFRD2, SRSF10, LBR, SURF4, FZD5, UCKL1, HSPA1L, ETFA, CATSPERH, MCRS1, PDCD5, UBXN1, TAF1A, HIBADH,
GMEB2, HJURP, NAA60, FUCA2, RBP5, IREB2, RELCH, LINC00482, ZNF552, PLLP, MOV10, HIRA, CYP1A1, VTA1, AXIN1, ZNF30, SLC67A1-AS, TTI1, FSD1L, CEBPG, SLC25A1, PLIN4, CSTF1, VPS13A, ATIC,
ACTR3C, SHPK, LRP5, BICRA, TUBD1, FUBP3, PPP2R1A, GGT1, RASL11A, TAF5L, MYBBP1A, ZNF226, ZBED6, ESCO2, HNRNPUL1, ZNF614, OTUB1, DDX31, YWHAG, SNRNP70, TMEM258, AGO1, GLDC, MAN1A1, POM121C,
MYO15B, SUPT6H, RNASEH2C, TAF9, SAFB2, MCM7, SELENOF, LEPROTL1, NKAIN1, SRSF2, MIDN, NCOA5, MRPS27, LPGAT1, MYO7A, MRPL11, OPA3, PPIL2, MIR4690, METTL13, VSIG10L, NR6A1, KDM3B, FCER1G, SNORD31,
MRPL58, NHERF1, NR2F6, LSM5, SH3TC1, FAM86C2P, PEG10, ITGA1, SNORD51, GPX2, NRG4, TIMM50, PRMT2IP, TMPRSS6, CYP20A1, PXMP4, PAF1, SCLY, NAA40, NUP160, PDSS1, FBL, NDUFS4, PLCB1, URI1,
HDHD3, IFNGR1, MARCKS, MTG2, GPX3, DHX33, UBE2O, ABCA1, DHX35, LOC100093631, TRIM24, MALSU1, TSACC, POP4, FCGRT, BAX, BRI3BP, GALR2, LIG1, RREB1, VPS37C, USP24, URB2, SEPHS1, KIF21A,
SCAMP1, PES1, FXN, ENO3, DNMT3A, MZF1, CNOT3, VKORC1L1, PGAM5, MARVELD2, ZNF768, ST6GAL1, C19orf48P, MED8, ZNF227, GET4, SVBP, ZNF792, ZBTB45, MRPL21, CDK12, SLC25A20, C1RL, TBC1D22A, SLC19A2,
ZNF112, SPR, BANF1, SNORD35A, HGS, PMPCA, IVD, SEPHS2, SUSD1, TXNRD1, RFFL, CDK5RAP2, LRRC61, TMEM109, MCC, LRP4-AS1, ZNF543, RAPSN, PNO1, TIMM10, TMEM97, ARAP1-AS2, SORD, LDLRAD1, MRM3,
CYP27A1, SRP68

Low expression (666):
VAMP3, SLC25A36, RERE, KCNRG, SH3BGRL3, TAF4B, TRIM13, PER3, ASNS, PARK7, MIF, MIF-AS1, RAD51B, MBOAT2, SPIDR, SLC25A24, LIPE, ZNF266, PYCR1, TMED3, SH3BP2, RNF135, NXPE3, GNRHR, DNAI7,
SPACDR, LRRC37A2, IDS, RSPH3, CFAP97, ZNF426, HIVEP3, SYN1, SLC4A8, PBX4, ZNF137P, ARR3, CDKL3, ZNF239, ZNF14, GSDMA, ZCWPW2, LAMA2, TMEM231, ITFG1, SLC27A1, ATP6AP1L, TMEM185A, UBE2H, R3HDM4,
TCEA3, WNT9A, URB1-DT, XRN1, MAP2K1, AZIN2, PINK1, ARL2BP, NDST2, ATG2B, QSOX1, NMRAL1, TRIM62, FAR1, CNOT8, ZNF611, C9orf72, DMAC1, RGS11, PORCN, LOC648987, MTHFD2, C8orf58, THBS3, GDI1,
ANKRD34A, HK1, LOC93622, CHST5, NHLRC4, CRYZL1, SLC41A1, CMC4, SNX29, MYO15A, MYLK4, OSCP1, ZNF430, ALG1L2, LRFN4, HMGN4, SRGAP3, AKTIP, RNF19B, CCSER2, RHBDL2, CCDC171, OTUD1, VWA5A, SLC9A5,
CCNI, C12orf57, SLC7A5P1, LAGE3P1, RAB41, PAPSS1, BSDC1, FBXO15, FANK1, COTL1, SLC2A1-DT, CUEDC2, UBE2A, SYNGAP1, TKTL1, CEP97, JAK3, MEAF6, ARHGEF10, NBDY, PCMTD1, THUMPD3, RANBP9, DNASE1L1, BNIP3L,
SEPTIN1, PCOLCE, FBXO8, NUDT19, SPCS3, TSSK3, WASHC3, NOTCH4, ESYT2, RBL2, HERPUD1, IRF2BPL, CLSTN1, KLHL26, SMIM29, ATP6V0E2-AS1, FLYWCH2, CGAS, TMEM51-AS1, FSCN2, MORN4, LOC100506674, REM2, XKR8, ATP6V1E2,
DLG2, CCNG2, MARCHF9, PPP1R26-AS1, LOC283588, CCNI2, MIR3911, XKR9, CFAP206, ENTPD4, DNAL1, ZNF695, TMEM107, KLHL35, CFAP53, ZNF862, BDNF-AS, APOLD1, FAM3A, HERC4, HDGFL3, ACAP2, CUL4B, MAPK3, CNEP1R1,
BDNF, ERRFI1, UBE2V2, ARL3, PFKP, BBS7, NEK11, ZNF436, TWSG1, SYCP2, KAZN, FOXJ2, KDSR, TRIB2, DNAJC27, OXCT1, NBR1, MTCP1, OSGEPL1, ZNF747, MYO10, MCTS1, SLC45A4, ADIRF, KLLN,
FLJ23867, ARID1B, THEMIS2, WDTC1, FCHSD1, GRHL3, PNRC2, SAV1, ACSL4, LYST, SAMD8, PEX11B, UNC79, RASL11B, STXBP1, RABAC1, CASTOR1, TPBG, ABTB1, IFI27, PLCB4, PDE4B, F12, DDIT4, HMGN2P46,
ADIRF-AS1, FAM167B, CA5B, STAT2, IFT80, KCNN1, EMD, LTBP4, RETREG1, HYLS1, PCYOX1L, RNF24, CCP110, DUSP2, KIRREL2, PPP1R3E, NETO2, ATP2A3, CCND3, RRAGC, MOSMO, PIGX, CHSY1, IQCH, ZNF701,
FYTTD1, ZNF83, THAP9-AS1, IZUMO4, ACTR10, EFNA3, INE2, FAM149B1, NR4A3, CHMP5, B3GNT7, ZSCAN12P1, RHOBTB2, KCTD12, HECA, TMEM17, TNKS2-DT, RB1CC1, RPS10P7, PLCH2, PEX2, LETM2, PHF21A, SLC4A5, IL23A,
IQUB, CEP44, IFIT5, PPP1R18, PRPF40B, CERS5, HCG11, ASPHD2, TMEM229B, LOC100507156, FAM167A, MLF1, ODAD1, FBXL20, TMEM50A, SENP8, RFESD, FAM174A, RPS6KA5, POT1, ZC3H6, PRDM2, SLC35A5, LOC100507501, PIP5KL1,
VPS26C, HCST, TRERF1, PPP1R26, CFAP61, PTPN13, TNFSF9, ZSWIM4, MORN3, ICMT-DT, FBRS, ITGA10, PRSS36, VAMP4, TMEM134, BBLN, TM2D1, PSMB8-AS1, ATOSB, VEGFB, MAX, RECK, GALNT12, TBC1D25, LOC100506379,
PNPLA8, GIT1, DGKA, TCEAL3, LOC90784, FAM3C, GPAT4, NEK1, P4HA1, INPP4B, GOLGA7, CLDND1, ETV6, TNKS2, MITF, NBPF3, ADPRS, PAQR3, HMOX2, C6orf62, INSIG2, CNOT6L, HBP1, CACNB1, MEF2D,
SLC30A4, KIFBP, PLEKHG5, PPP1R2B, GID4, YPEL5, NIPAL3, PRIMPOL, CDKN2D, INO80B, CFAP20, TXNDC16, HERC3, RASA1, CFAP36, OTUD5, ZNF436-AS1, SMARCAL1, KCTD13, DCAF10, FAS, CD27, CLN8, OXTR, RNF39,
CPTP, FBXL13, SH3BP5, VESTAR, C16orf46, MIR761, BCL7C, CPLANE2, TFEB, PMAIP1, HERPUD2, FOXH1, PPARD, PARP6, CCNB2, CETN3, MAP7D1, STX12, PLAA, ZMYM6, CEP19, CASC2, SNORD118, LOC100287015, SLC35E4,
PRKAR2B, TAP1, NLRP1, PIK3CD, PHETA2, CAMTA1, ZFP90, CD27-AS1, TMEM50B, PTK7, ERMARD, SYTL3, PDP1, MIR635, SLC25A37, BMERB1, CYLD, VANGL2, DRP2, TREX1, ZNF726, RPL23AP53, INKA1, NPAT, USP38,
TAB3, TCEAL8, DNAI4, ENO2, PRR7-AS1, HIVEP2, SAMD14, RUNDC3A, CCDC15, DYRK1A, RAB9A, FBXL16, SLIT2, SLC9A1, CDC42EP3, HTATSF1, TWF2, SSPOP, SLC24A1, ZNF320, MYH15, TNKS, MUL1, CCDC146, SPIRE1,
PRSS54, TCP10L, PLEKHH3, TMEM165, HGSNAT, TAFAZZIN, FAM87B, DHX32, IFT57, PFKFB4, SPATA17, AHCYL2, MIR4469, CHPF, KCTD9, THAP5, PRICKLE4, CEP63, SUFU, MREG, ARHGEF6, NKAP, F8, MIR4709, GUK1,
REEP4, ZNF785, LINC00957, LOC100652768, ACTG1, ABCB9, SEC31B, STMP1, ETS1, RAP1GDS1, PI4K2A, SH3YL1, GDF9, TESK1, MOSPD1, PPP3CC, ARAP2, PJA2, PLGRKT, ASCC1, DNAAF3, SLC2A12, SNAPC2, NPC2, LOXL2,
NCK1, FAM76A, NAMPT, HPRT1, FBXL9P, WFDC3, BCL2L15, ZMYND12, SLC39A6, RARG, ATP6V1B1, HTR7P1, NUCB2, CHD9, TLE4, ACTA2, CD72, LILRB3, TIAM1, STX4, ME1, ZNF25, CORIN, C3orf18, BRD10,
LRRC34, CD47, POLR3GL, FRA10AC1, SEC22A, SLCO3A1, TCF4, ADGRG4, CHMP7, STK10, TNFRSF25, CLEC16A, ATP2C2, TMCC2, TXK, TMEM219, MYO9A, UBE2W, PRECSIT, SLC25A22, IFNAR1, RAB5A, TSC22D3, STRN, ATAD1,
RPPH1, MMGT1, HLA-E, NAPG, TMX3, PLXNB3, EDEM1, WDR54, POLH, GJA9, BBX, LMLN, ITGAX, C2CD2L, ZNF688, FOXO3, GNRH1, AP3M2, CAMLG, SMKR1, RETREG2, LRRC37BP1, TRIM69, PDE5A, SUSD6,
GABARAPL2, ARFGAP3, TMEM106A, ELK1, CPNE3, BTG3, FXYD5, PRR4, CBLN3, SLC12A2, CALCOCO1, CSGALNACT2, RNF14, ZSWIM8-AS1, SSH2, H2BC7, NLRC3, LEMD2, SDCCAG8, LAMP2, STPG1, SLC25A41, GNMT, BACE2, KAT6A,
CAPRIN2, PPP1CB, TRPV4, DLGAP3, BBS2, HMG20B, DRC12, PODNL1, SHOC2, CHIC2, PPP2R5C, RIMKLB, MIR4680, PRMT2, DCHS1, FHOD1, CCDC192, LRRC17, ANKRD37, LRATD2, FRYL, STING1, CORO1A, LYRM9, RAB36,
HDAC9, FLYWCH1, ECM1, LRRC74BNL, TERF2IP, DTNBP1, PSMD10, PBX3, MARF1, TBCK, YPEL3, ZNF185, DIP2A, ZNF844, GPSM3, TAS1R3, ARSK, FBXO32, LY6K, CFAP263, GDPD3, HLA-L, FBXL17, AKR7A2, SLC22A4,
SETD3, CPED1, TCEAL1, TTLL5, FRS3, SAXO2, C11orf65, VPS26A, RNF215, SCOC, TNFSF13B, POGLUT1, EVI5L, C4orf36, NIN, CPEB3
